Organism: Drosophila melanogaster
Source: FlyEnrichr library GO Biological Process 2018
Set type: genes annotated to a Gene Ontology biological process

Genes (24):
gig, Mekk1, Nrk, p38b, raptor, InR, Cnep1r2, lic, Ankle2, Alk, senju, Ror, Hsp67Bc, mmy, Atg17, Pabp2, Sin1, mTor, CDK2AP1, Rack1, sev, Mer, Ntl, stv

Gene set: positive regulation of protein modification process (GO:0031401)
